GO term: endoplasmic reticulum lumen
Species: Candida dubliniensis CD36
Database: Gene Ontology annotations
Description: The volume enclosed by the membranes of the endoplasmic reticulum.
Identifier: GO:0005788
Synonyms: cisternal lumen; endoplasmic reticulum cisterna; ER cisterna; ER lumen
Parent terms: is a intracellular organelle lumen; part of endoplasmic reticulum
Child terms with annotated genes: perinuclear endoplasmic reticulum lumen (1); cortical endoplasmic reticulum lumen (1)
Aspect: cellular component
Evidence codes: IEA electronic annotation

Genes annotated directly (1):
- KAR2 (Hsp70 family ATPase): located in, IEA
